GO term: CST complex
Organism: Danio rerio
Source: Gene Ontology annotations
Aspect: cellular component
Evidence codes: IBA biological aspect of ancestor; IEA electronic annotation
A complex formed by the association of Cdc13 (CTC1 in mammals) with Stn1 in yeast (OBFC1 in mammals) and Ten1 protein (also TEN1 in mammals) with single-stranded telomeric DNA. The CST complex plays a role in telomere protection.
Identifier: GO:1990879
Parent terms: is a nuclear telomere cap complex

Genes annotated directly (3):
- ctc1 (CST telomere replication complex component 1): part of, IBA
- stn1 (STN1 subunit of CST complex): part of, IEA; IBA
- ten1 (TEN1 subunit of CST complex): part of, IEA
